Organism: Rattus norvegicus
Source: Rat Genome Database disease ontology annotations
Evidence codes: ISO sequence orthology

Genes annotated directly (1):
- RT1-Db1 (RT1 class II, locus Db1): susceptibility, ISO PMID:7955632

Disease: Juvenile Pauciarticular Chronic Arthritis
Identifier: DOID:9008276
Synonyms: oligoarticular juvenile idiopathic arthritis; pauciarticular chronic arthritis; pauciarticular juvenile rheumatoid arthritis
Parent terms: is a systemic juvenile rheumatoid arthritis
